Disease: Lymphoma
Species: Homo sapiens
Database: DisGeNET, all sources
UMLS: C0024299
Class: Neoplastic Process

Score 0.3 or more (41):
- ATM (ATM serine/threonine kinase)
- PRF1 (perforin 1)
- BLM (BLM RecQ like helicase)
- WAS (WASP actin nucleation promoting factor)
- BCL2 (BCL2 apoptosis regulator)
- CDKN2A (cyclin dependent kinase inhibitor 2A)
- EZH2 (enhancer of zeste 2 polycomb repressive complex 2 subunit)
- MYD88 (MYD88 innate immune signal transduction adaptor)
- PTEN (phosphatase and tensin homolog)
- MLH1 (mutL homolog 1)
- SH2D1A (SH2 domain containing 1A)
- KRAS (KRas proto-oncogene, GTPase)
- LIG4 (DNA ligase 4)
- NRAS (NRAS proto-oncogene, GTPase)
- FAS (Fas cell surface death receptor)
- CDKN2B (cyclin dependent kinase inhibitor 2B)
- NOTCH1 (notch receptor 1)
- TP53 (tumor protein p53)
- CD274 (CD274 molecule)
- CDK4 (cyclin dependent kinase 4)
- MTHFR (methylenetetrahydrofolate reductase)
- BRAF (B-Raf proto-oncogene, serine/threonine kinase)
- TNFAIP3 (TNF alpha induced protein 3)
- RHOA (ras homolog family member A)
- JAK3 (Janus kinase 3)
- NOTCH2 (notch receptor 2)
- SOCS1 (suppressor of cytokine signaling 1)
- IKZF1 (IKAROS family zinc finger 1)
- MTR (5-methyltetrahydrofolate-homocysteine methyltransferase)
- BCL11B (BCL11 transcription factor B)
- EPHX1 (epoxide hydrolase 1)
- PON1 (paraoxonase 1)
- CDK6 (cyclin dependent kinase 6)
- OGG1 (8-oxoguanine DNA glycosylase)
- MAD1L1 (mitotic arrest deficient 1 like 1)
- MIR143 (microRNA 143)
- CSF3R (colony stimulating factor 3 receptor)
- PTGER4 (prostaglandin E receptor 4)
- TWF1 (twinfilin actin binding protein 1)
- RAC2 (Rac family small GTPase 2)
- DOCK8 (dedicator of cytokinesis 8)

Score 0.1 to 0.3 (141):
HMGA1, EPM2A, BCL6, CD19, MS4A1, IGH, MSH2, NFKB1, STAT3, BCL10, RTEL1, MDM2, MAGT1, NBN, RUNX1, CR2, MSH6, NFKB2, PMS2, RAG2, ZAP70, TNFRSF13B, DCLRE1C, ADA, XIAP,
RAG1, TP63, CHEK2, TNFRSF13C, HLA-DQA1, HLA-DRB1, ITK, PTPN11, RB1, XRCC4, RECQL4, APC, CASP10, DNASE1L3, HLA-DQB1, IL2RG, PNP, PRKCD, SPINK1, TERT, WIPF1, RAD54B, TINF2, ICOS, AKT1,
ALK, BIRC3, ARR3, CCND1, BCR, BMI1, BTK, CASR, TNFRSF8, CD40, CD40LG, CD44, CD81, CDKN1B, CFTR, LYST, CSF3, CXADR, DKC1, HLA-DRB9, IFNG, IL2, IL4, IL6, IL7R,
IL10, IRF4, JAK2, KIF11, MCL1, MGMT, MME, MYC, NCAM1, NPM1, PARN, PAX5, PDCD1, PGM3, ABCB1, PIK3CA, PIK3CB, PIM1, PIK3CD, PIK3CG, PRKAR1A, MAPK1, PRSS1, RMRP, SPG7,
TRBV20OR9-2, TERC, TNF, TP73, VEGFA, TCL1A, RAD54L, TNFSF12, PDLIM7, TCL1B, NR1I3, TRIM13, PRMT5, TNFSF13B, MALT1, CTRC, TBC1D9, SMUG1, FOXP1, IGHV3OR16-7, IGHV3-69-1, DDX41, KRT20, NSUN2, WRAP53,
NOP10, CHD7, NHP2, AICDA, USB1, CTC1, ZFP91, OR10Q2P, ARHGAP24, ZFP91-CNTF, MIR155, CXADRP1, COMMD3-BMI1, LOC102723407, LOC102724971, H3P10

Score below 0.1, mostly text-mined (1366):
CD22, CD38, CD79B, PTGS2, PTPRC, STAT5B, CARD11, PRDM1, CASP3, CD27, GZMB, HIF1A, IFI27, IL15, KIT, PRL, PSMD9, STAT5A, CXCR4, ZNRD2, DCTN6, TMED7, TICAM2, MIR17HG, TMED7-TICAM2,
H3P23, BRCA2, CD28, CDKN1A, CTNNB1, FGFR1, IL2RA, LGALS1, MMP9, NOS2, REL, SOAT1, TGFB1, MIR21, BAX, CD34, CD79A, CREBBP, EPHB2, GBA1, IGF1, IL18, ISG20, JUNB, LYN,
KMT2A, NOS1, NPR2, PRKN, CXCL12, SKP2, SOX11, TIAM1, TNFSF10, HDAC9, BCL2L11, CIB1, SUB1, MUL1, PWWP3A, CBLL2, ABL1, BRCA1, CCND3, CD70, CRK, CSF2, FCER2, H2AX, HSP90AA1,
IL3RA, JUN, LAIR1, LMO2, MET, CD99, NME1, PLK1, MAPK3, PTPN6, SLC16A1, TIA1, TRAF1, TRAF3, XRCC1, CDR3, NR0B2, RASGRP1, HPSE, LOC390714, LOC105379528, ACTB, AKT2, FASLG, B2M,
CASP2, CASP8, CD1D, CD80, CD47, CDK2, MAPK14, CSF1R, CTLA4, DDIT3, ENO2, EP300, EPHA7, ESR1, ETS1, FOS, MTOR, HLA-A, NR4A1, TNFRSF9, ITGAM, JUND, MUC1, MYCN, POU2AF1,
PPARG, STAT6, SYK, TIMP1, TYK2, UCHL1, AIMP2, KMT2D, TNFSF13, PER2, LONP1, GRAP2, HDAC6, ABCB6, CXCL13, AHSA1, KLRK1, SIRT1, RNF19A, POLDIP2, FOXP3, MAP3K20, TET2, AHI1, FBXW7,
ASRGL1, GCSAM, LINC01194, KLRC4-KLRK1, NAT2, ACVRL1, AHR, ANPEP, APAF1, BIRC5, BAK1, BCL2L1, BMP6, SERPING1, CCND2, CD14, TNFSF8, CD33, CD48, CD74, CDC25A, CDKN2C, CFL1, CHEK1, CCR4,
CCR5, CREB1, CYP1A1, DAPK1, DCC, DHX9, DNMT3A, ATN1, EGFR, EGR1, EIF4EBP1, ERBB2, ESR2, FCGR3A, FLI1, FLII, FLT4, FOSB, GLB1, GRN, GSTM1, GSTP1, GSTT1, HLA-G, TLX1,
IDH2, IL1A, IL1B, IL5, IL9, ITGB2, KIR3DL1, RPSA, MDM4, ABCC1, MTX1, MYB, PDCD2, PDGFRA, PDGFRB, MAP2K1, PSMB6, PSMB9, PTPN2, RAC1, S100A9, CCL5, SLC19A1, SLPI, STAT1,
TCF3, TRG, THBS1, TYMS, UBE2I, WT1, XPA, YY1, MAFK, TRRAP, TNFRSF14, TNFRSF10A, EEF1E1, CARTPT, ZNF197, CDK2AP2, MRPL28, RPP14, PHB2, DLL1, LAMTOR2, MCTS1, NXT1, ERVW-1, IL21R,
TLR7, ATRAID, SF3B6, BCL11A, LAMTOR1, MYDGF, PDCD1LG2, FCRL4, TPPP2, NCR3LG1, MIR150, MIR17, MIR18A, H3P12, H3P9, H3P8, NAT1, ABO, PARP1, AFP, AMH, ANXA5, APOE, ATR, BCL2A1,
BCL3, TNFRSF17, CXCR5, BSG, CALCA, CALM1, CALM2, CALM3, RUNX2, CD5, CDK1, CDC25B, CDC42, CDH13, CDK9, CDKN2D, CEBPA, CEL, CKS1B, CLTA, CLTC, CMA1, CCR6, CCR7, CNR1,
COX8A, CSNK2A2, CYP2B6, CYP2E1, DAP, NQO1, DLX5, DNMT1, DNMT3B, RCAN1, E2F1, EGF, EPAS1, ERCC2, ERCC5, EZH1, F9, FCGR2A, FCGR3B, FGF2, FGFR3, FH, FOXO1, FN1, GAPDH,
GEM, GUCY2D, HGF, HLA-C, HLA-DPB1, HOXC5, HRAS, HSPA4, HSPA5, HTC2, IAPP, IFNA1, IFNA13, IGF2, IGKV@, IGL, IL1R1, IL1RN, IL7, IL13, CXCL10, INPP5D, IRF5, IRF7, ITGA4,
KIR2DS1, KIR3DL2, LAG3, LAMC2, STMN1, LBR, LGALS7, LMNA, MCM2, CD46, CXCL9, MRC1, MTAP, MT-CO2, MYCL, NEDD8, NEDD9, NFATC1, NGF, NTRK1, ROR1, ODC1, SERPINA5, SERPINA1, PML,
PRKCB, PRLR, PTHLH, PTPN1, RARA, RASGRF1, REG1A, RET, RNF2, S100A4, SAI1, SATB1, CCL2, CCL3, CCL4, CCL17, CX3CL1, SDC1, SELE, SLC2A1, SNAP25, SNCA, SOD2, SOS1, SST,
STAT4, MAP3K7, TAL1, TFRC, TCHH, THY1, TIMP2, TLE1, TLR1, TLR3, TPM3, HSP90B1, TRAF6, TWIST1, UCN, UCP1, KDM6A, VCAM1, WEE1, ZFP36, ZBTB17, NR4A3, MLLT10, TNFSF11, DYNLL1,
HRK, TNFRSF6B, TNFRSF10B, NRP1, CFLAR, LIMD1, PRC1, PIAS2, MTA1, SLC16A4, SLC16A3, PPIG, HERPUD1, DLEC1, MVP, DLC1, CLEC10A, GNLY, CTCF, COPS5, IL24, PIM2, CHP1, NINL, STAB1,
ACSBG1, PHLPP1, BRD4, PART1, GNL3, BBC3, HPGDS, MCAT, POLM, IGKV3-20, SETD2, BLNK, IL22, IGK, ZBTB7A, IL23A, IL17D, TLR9, BCOR, CASZ1, BATF3, NLRP2, ALLC, PAG1, LXN,
PLSCR4, RHOJ, SCYL1, CREBZF, IL21, BACH2, APOBEC3G, ERVK-6, RAPH1, MARCKSL1, TBL1XR1, WLS, PARP9, SYVN1, GLIS2, BMF, DNER, MUC16, NLRP3, RBM45, SLCO6A1, CKS1BP7, BTLA, TMTC3, TXLNA,
IL27, RICTOR, SERPINA9, CLEC4D, STING1, GSTK1, MIR142, MIR19A, MIR19B1, MIR20A, MIR203A, MIR92A1, WG, SCFV, LGALS7B, HOTAIR, MEF2B, ERVK-20, MTCO2P12, ERVK-32, LINC02605, H3P13, ACOX1, ADM, PARP4,
ADRA1A, ADRA2B, JAG1, ALOX12, ALOX15, ALPI, ALPP, AMD1, AMELX, AMT, ANXA1, ANXA2, AIRE, APEX1, BIRC2, AQP3, AR, RHOH, BMAL1, ARRB1, ARRB2, STS, ASCL1, ASS1, SERPINC1,
ATIC, ATRX, AXL, BAD, BCL2L2, BGN, BIK, BMP4, BRS3, BTG1, BUB1, BUB1B, C1QBP, FMNL1, CA9, CA12, DDR1, CALR, CAMLG, CAPN1, CASP1, CASP5, CASP7, CASP9, CAT,
CBFA2T3, RUNX3, KRIT1, CCNT1, CD3E, CD3G, CD247, CD6, CD8A, CD8B, CD9, CD37, CD59, CD68, CDH1, CDK7, CDKN1C, CDO1, CD52, CEBPB, CETP, CHD1, CHGA, CLU, PLK3,
COL4A3, COL11A2, COMT, CPOX, CR1, ATF2, CRP, CRYZ, CSF1, CSNK2A1, CTAG1B, CCN2, CTPS1, CUX1, CX3CR1, CYP1B1, CYP3A4, CYP17A1, CD55, DCK, ACE, GADD45A, DDX6, DES, DNASE1,
DYNC1H1, DNTT, DPP4, DPYD, DPYSL3, SLC26A3, ARID3A, S1PR1, EDNRA, EGR3, EIF1AX, EIF4A1, EIF4A2, EIF4E, EIF4G2, EIF5A, ELANE, ELF3, ELF4, ENG, EPHA4, ERBB4, ERG, ETV5, ETV6,
EWSR1, F3, F8, F10, PTK2B, FAU, FBN1, FCGR2B, FCGRT, FES, FGF6, GPC5, VEGFD, FKBP1A, FKBP1AP1, FKBP1AP2, FKBP1AP3, FKBP1AP4, FOXO3, FLNB, FLT3, FMOD, FTH1, FYN, G6PD,
XRCC6, GAS6, GATA3, GCG, GCSH, GDNF, GFI1, GGT1, GH1, GH2, GJB2, GNA12, GOT2, GPI, CXCR3, GPR34, GPR42, GPX1, GPX4, GRB2, GRIA3, NR3C1, GRM3, GSK3A, GSK3B,
HBB, HBZ, HCCS, HDAC2, HEXA, HFE, HIC1, UBE2K, HK2, HLA-B, HMBS, HMGB1, HMGB2, HMMR, HNRNPK, TLX2, HPR, HPRT1, HSF1, HSPA1A, HSPA1B, HSPA1L, HSPA2, HTR1A, ICAM1,
ICAM3, IRF8, ID1, ID3, ID4, IDH1, IFNB1, IGHG3, IKBKB, CXCL8, IL9R, IL10RA, IL12A, IL12B, IL12RB1, IL17A, INSM1, IRAK1, IRF1, IRF3, IRS1, ISL1, ITGAL, ITGAX, ITGB1,
EIF6, JAK1, KCNA3, KDR, KIR2DL4, KLRC1, KLRD1, KRT8, LAMP1, LCK, LDHA, LEP, LGALS3, LGALS9, LRP1, LTA, LTB, LUM, LYL1, MAD2L1, SMAD1, SMAD2, SMAD5, MAOA, MBL2,
MDK, MECP2, MEFV, MEN1, MGST1, CIITA, MIP, MKI67, FOXO4, MMP1, MMP3, MMP7, MNDA, MOS, MPL, MPO, MSH3, MST1R, MVD, MXI1, MYBL1, NDUFAB1, NELL1, NF1, NFATC2,
NFKBIA, CNOT2, NOTCH3, NPC1, NSF, NT5E, OAS3, ODF1, OPCML, OPRK1, OPRM1, P2RX7, PAEP, PRDX1, PAK1, PAK2, PAX3, PBX1, PCM1, PCNA, PCSK1, PCSK2, PDE4A, PDE4B, PDGFA,
SERPINF1, PFDN5, PGF, PKNOX1, PLCG2, PLD2, PLG, PLXNA2, PMS1, POMC, POU2F2, POU5F1, PPIA, PPID, PPP1R3A, PREP, PRKDC, MAPK8, MAP2K7, RELN, PRTN3, PSMD2, PTGDR, PTGDS, PTK2,
PTK6, PTK7, PTN, PTPN13, PTPRA, PTPRJ, PTPRO, PVT1, RAD23B, RAD51, RAD51B, RAF1, RBL2, RBP1, OPN1LW, RELB, RFC1, RGS1, RGS13, RHEB, RIT1, RNASE3, BRD2, ABCE1, RORB,
ROS1, RPE65, RPL22, RPS27A, RRBP1, RYR1, S100A8, SCT, CCL1, CCL19, CCL20, CXCL11, SEL1L, SET, SHBG, SHH, SHMT1, PMEL, SKI, SLAMF1, SLC2A3, SLC7A4, SLC22A2, SMARCA1, SMARCA4,
SUMO3, SUMO2, FSCN1, SNRPN, SPIB, SPINK2, SPN, SPP1, SPTA1, SRC, SRI, TRIM21, SSB, SSTR4, SSX2, ST14, STAT2, SULT1E1, STK4, AURKA, STXBP2, TAT, CNTN2, ZEB1, TCP1,
TRB, TRGC1, TERF1, TERF2, TFAM, TGFA, TGFBR1, TGM2, TH, THOP1, TJP1, TK1, TLE2, TLE3, TLE4, TNFRSF1B, TOP1, TOP2A, TP53BP2, NR2C2, TRAF2, TSN, TSG101, TTK, TTR,
TNFRSF4, TYRO3, UBC, UBE2B, SUMO1, SLC35A2, UGT1A, UCK2, UNG, UVRAG, VAV1, VCP, VEGFC, VHL, VIM, VIP, VWF, WNT5A, WRN, XBP1, XBP1P1, XPO1, XRCC3, ZFX, ZNF32,
ZMYM2, LAPTM5, BTG2, PAX8, RAB7A, KAT6A, RASSF7, PTP4A2, SLC7A5, COIL, TKTL1, ARID1A, H4C9, PICALM, GFI1B, H4C1, H4C4, H4C6, H4C12, H4C11, H4C3, H4C8, H4C2, H4C5, H4C13,
H4C14, GPR65, RAE1, SLC43A1, CNTNAP1, DGKZ, USO1, BECN1, HYAL2, ADAM19, TNFSF14, TNFSF9, TNFRSF18, DLK1, TNFRSF10C, INPP4B, CES2, CCN4, HDAC3, ALKBH1, DLEU2, NR1I2, SQSTM1, MCM3AP, SGCE,
MBD2, PLOD3, NOL3, MAP3K14, SOCS3, PKD2L1, AIP, SLC7A7, SLC7A6, FCGR2C, SMC3, LPAR2, IL33R, SLC16A7, AURKB, KLF4, COX5A, LPXN, NCR1, ITM2B, MAP4K4, NAPSA, TBPL1, PTGES, BCAR1,
CDC42BPB, APOBEC3B, NFE2L3, SART3, HDAC4, MTSS1, SPATA2, SNAP91, TELO2, KIF14, MAFB, HS3ST2, SLC23A2, SLC23A1, PIGK, SMC4, NAMPT, SPRY2, DLEU1, TFG, KLF2, CFDP1, RBM14, NXF1, KAT5,
P3H3, ANP32B, SMC2, IGF2BP1, IGF2BP3, IGF2BP2, CXCR6, CD226, GNA13, PLK4, PLK2, HSPH1, FRS2, ADAM28, HCST, TMED2, RAB40B, CKAP4, SLC27A5, ATF7, SOX30, UBE2C, TPPP, CORO1A, RASSF1,
PTGDR2, DCTN3, TREX1, STK38, RRAS2, IKZF3, IKZF2, SEC31A, ATF6, TPX2, SETX, KDM4C, SPART, RCOR1, ATMIN, SMCHD1, DICER1, MLYCD, NOMO1, ISCU, CBX7, SUZ12, ACAP2, PRAME, SEC14L2,
PATZ1, CD2AP, PPP1R15A, SH3BP4, CADM1, PRPF6, NOCT, IBTK, PTPN22, MYCBP, HSPB8, GREM1, LAT, SND1, EIF3K, TMEM97, EML4, IGKV1-5, IGHV4-59, IGHV4-34, IGHV3-52, IGHV3-41, IGHJ5, IGLV6-57, IGKV3-15,
IGKV2-29, PYCARD, UHRF1, SENP1, LRP12, SMARCAL1, GEMIN4, F11R, NDUFA13, RDH11, LEF1, PLEKHO1, UBR5, TRPV2, ISYNA1, ETV7, SIRT7, NT5DC3, HDAC7, GDE1, METTL13, WWOX, ADA2, RIPK4, POLE3,
PIMREG, RHOF, DDX4, OTUD4, LY6K, PGPEP1, C1orf56, PINX1, AKIRIN2, TMEM176A, TRPV6, IL17RB, RBM38, ENOSF1, ATF7IP, CCAR1, DHX32, USE1, PBK, DIABLO, SPHK2, DUSP22, SMYD2, CHPT1, ACKR3,
UTP3, PCBP4, TIGAR, RTN4, SALL4, AHRR, ZNF608, HACE1, PCDH10, WDR48, CXCL16, TP53INP2, PLEKHA2, CPAT1, GAS5, PRDM15, TSPYL2, SMOC2, IL25, RTN4R, CENPM, VTCN1, RTL10, CCDC51, SUV39H2,
PALB2, E2F8, MYH14, CAMKMT, NANOG, DHDDS, MAP3K19, RNF34, ELL3, ULBP1, SGPP1, VOPP1, TRIM11, FIP1L1, ST6GALNAC5, FCRL5, DOHH, CDCA7, MIXL1, ABRAXAS1, ASCC2, SETD3, HVCN1, RNASE7, KDM2B,
INSM2, RIOX2, HAVCR2, ADGRG7, HSH2D, DIXDC1, DPP9, CCDC34, DERL3, MTG1, SCGB3A1, NAPRT, FOXP2, PPP1R14A, CMTM1, DBA2, TIRAP, CARD16, SLAMF6, C10orf90, H4C16, KRT222, PASD1, CTCFL, NRSN1,
CACUL1, NRG4, IL34, RC3H1, NKX2-3, DDX53, CLEC4C, MLKL, ACSF3, CRTC2, KLHDC8B, TRIM65, UNC13D, LNX2, CTAG1A, TTC41P, NUTM1, NCR3, NEAT1, KCNRG, PGP, CYP4V2, RAB7B, ZC3H12D, ABCB5,
TSPAN33, SLC35B2, ASPG, MALAT1, UOX, MIR10B, MIR124-1, MIR125A, MIR127, MIR139, MIR141, MIR152, MIR15A, MIR15B, MIR16-1, MIR182, MIR187, MIR197, MIR200B, MIR205, MIR210, MIR221, MIR222, MIR223, MIR29A,
MIR30A, MIR31, MIR320A, MIR34A, MIR34B, MIR93, PIM3, TARP, MIR376A1, H4C15, MIR494, MIR193B, POU5F1P3, POU5F1P4, LINC00273, ANXA8, NCF1, GGTLC5P, RUMY2, MIR633, SSX2B, ANXA8L1, GGTLC3, GGT2P, CCR2,
RUMY1, GGTLC4P, KIR2DS2, MIR711, IGLL5, INAFM2, RBM14-RBM4, BCL2L2-PABPN1, ERVK-18, MSE, ROR1-AS1, MIR7977, TP53COR1, LOC110806263, H3P11, H3P19
